dilated cardiomyopathy 1L
Drosophila melanogaster, Alliance of Genome Resources disease annotations

A dilated cardiomyopathy that has material basis in mutations in the SGCD gene on chromosome 5q33.2-q33.3.

Identifier: DOID:0110436
Synonyms: CMD1L
Parent terms: is a monogenic disease; is a dilated cardiomyopathy
Evidence codes: IEA electronic annotation

Associated genes (1):
- Scgdelta (Sarcoglycan delta): implicated, CEA (Scgδ<840>) PMID:17855453; CEA (Scgδ<169>) PMID:17855453 | implicated via orthology, IEA based on SGCD (Hsa), Sgcd (Mmu)
